Organism: Homo sapiens
Source: miEAA, NPInter mature

microRNAs (11):
hsa-miR-361-3p, hsa-miR-324-3p, hsa-miR-18a-3p, hsa-miR-30e-3p, hsa-miR-505-3p, hsa-miR-4735-5p, hsa-miR-18b-5p, hsa-miR-615-3p, hsa-miR-877-3p, hsa-miR-30b-3p, hsa-miR-30d-3p

microRNA set: MDC1
